Organism: Homo sapiens
Source: Harmonizome dataset TISSUES Curated Tissue Protein Expression Evidence Scores
Set type: tissue
Association: protein-tissue associations by integrating evidence from manual literature curation
Measurement: association by literature curation

Genes (48):
- A1BG (alpha-1-B glycoprotein)
- AFM (afamin)
- AHSG (alpha 2-HS glycoprotein)
- APLP1 (amyloid beta precursor like protein 1)
- APOC3 (apolipoprotein C3)
- APOD (apolipoprotein D)
- APOE (apolipoprotein E)
- APOH (apolipoprotein H)
- APP (amyloid beta precursor protein)
- BCAN (brevican)
- C4A (complement C4A (Chido/Rodgers blood group))
- C4B (complement C4B (Chido/Rodgers blood group))
- CD14 (CD14 molecule)
- CFH (complement factor H)
- CFI (complement factor I)
- CHGA (chromogranin A)
- CLU (clusterin)
- CP (ceruloplasmin)
- CST3 (cystatin C)
- CX3CL1 (C-X3-C motif chemokine ligand 1)
- DAG1 (dystroglycan 1)
- DKK3 (dickkopf Wnt signaling pathway inhibitor 3)
- F2 (coagulation factor II, thrombin)
- HP (haptoglobin)
- HPX (hemopexin)
- IGF2 (insulin like growth factor 2)
- IGFBP2 (insulin like growth factor binding protein 2)
- IGFBP3 (insulin like growth factor binding protein 3)
- IGFBP6 (insulin like growth factor binding protein 6)
- IGFBP7 (insulin like growth factor binding protein 7)
- IGHA1 (immunoglobulin heavy constant alpha 1)
- KNG1 (kininogen 1)
- LRG1 (leucine rich alpha-2-glycoprotein 1)
- OGN (osteoglycin)
- ORM1 (orosomucoid 1)
- ORM2 (orosomucoid 2)
- PCSK1N (proprotein convertase subtilisin/kexin type 1 inhibitor)
- PTGDS (prostaglandin D2 synthase)
- SERPINA1 (serpin family A member 1)
- SERPINA7 (serpin family A member 7)
- SERPINC1 (serpin family C member 1)
- SERPINF1 (serpin family F member 1)
- SERPING1 (serpin family G member 1)
- SEZ6L2 (seizure related 6 homolog like 2)
- SPARCL1 (SPARC like 1)
- TF (transferrin)
- TNR (tenascin R)
- TTR (transthyretin)

Gene set: subarachnoid space
The space between the arachnoidea mater and the pia mater, containing cerebrospinal fluid and bridged by delicate trabeculae. (BRENDA Tissue and Enzyme Source Ontology, BTO_0000230)
